Organism: Mus musculus
Source: miEAA, GO Annotations indirect mature

microRNAs (42):
- mmu-miR-136-5p
- mmu-miR-138-5p
- mmu-miR-146b-5p
- mmu-miR-155-5p
- mmu-miR-15a-5p
- mmu-miR-181a-5p
- mmu-miR-195a-5p
- mmu-miR-199a-5p
- mmu-miR-200a-3p
- mmu-miR-200b-3p
- mmu-miR-200c-3p
- mmu-miR-204-5p
- mmu-miR-217-5p
- mmu-miR-22-3p
- mmu-miR-223-3p
- mmu-miR-29b-3p
- mmu-miR-3065-5p
- mmu-miR-3071-5p
- mmu-miR-3079-3p
- mmu-miR-3112-5p
- mmu-miR-335-3p
- mmu-miR-340-5p
- mmu-miR-344d-3p
- mmu-miR-344e-3p
- mmu-miR-344g-3p
- mmu-miR-34a-5p
- mmu-miR-34b-5p
- mmu-miR-362-5p
- mmu-miR-369-3p
- mmu-miR-374b-5p
- mmu-miR-376b-3p
- mmu-miR-381-3p
- mmu-miR-410-3p
- mmu-miR-425-5p
- mmu-miR-429-3p
- mmu-miR-466q
- mmu-miR-496a-3p
- mmu-miR-539-3p
- mmu-miR-669f-3p
- mmu-miR-758-3p
- mmu-miR-7b-5p
- mmu-miR-9-5p

microRNA set: negative regulation of cAMP-dependent protein kinase activity (GO:2000480)
